Gene signatures from one study
Organism: Homo sapiens
Source: MSigDB 2026.2.Hs, chemical and genetic perturbations
Publication: Perchard R et al., PMID 41355796

BACKGROUND Suboptimal fetal growth (SFG), being born small for gestational age (SGA), and catch-up (CU) growth are, individually and together, linked to cardiometabolic risks. However, not all develop adverse outcomes. This study aimed to validate a transcriptomic signature to identify individuals at greatest cardiometabolic risk.METHODSUsing National Heart, Lung and Blood Institute (NHLBI) criteria to define cardiometabolic risk, healthy and prehypertensive 17-year-olds were identified in the Avon Longitudinal Study of Parents and Children (ALSPAC) (UK) childhood cohort. Epigenomic and transcriptomic differences were analyzed. A hypergraph identified functionally related genes, which were used in random forest classification to predict prehypertensive phenotypes. The BabyGRO (UK) cohort included 80 children aged 3-7 years, born at term following pregnancies with SFG risks. Anthropometric and cardiometabolic markers and transcriptomic profiles were collected, fetal and childhood weight trajectories and their relationship to cardiometabolic markers were assessed, and transcriptome was used for prediction.RESULTSIndividuals with CU-SGA in ALSPAC were 1.6 times more likely than all others to be prehypertensive at 17 years (P < 1 × 10-5). A 42-gene hypergraph cluster was highly predictive of prehypertension (AUC 0.984, error rate 5.4%). In BabyGRO, 20 of these genes accurately predicted higher systolic blood pressure (AUC 0.971, error rate 3.6%). This transcriptomic signature could help identify children with adverse pre- and postnatal growth who may develop prehypertension.CONCLUSIONA blood transcriptomic signature exists in childhood which distinguishes those at risk of adult cardiometabolic disease among children with adverse pre- and postnatal growth.TRIAL REGISTRATIONRegional ethics committee reference 17/NW/0153, IRAS project ID 187679.FUNDINGCentre grant to the Maternal and Fetal Health Research Centre by Tommy's The Pregnancy and Baby Charity, Child Growth Foundation, European Research Council funding as part of the Health and Environment-wide Associations based on Large Population Surveys (HEALS) study.

PERCHARD_ALSPAC_PREDICTIVE_PREHYPERTENSION_COMBINED
42-gene hypergraph cluster was highly predictive of prehypertension (AUC 0.984, error rate 5.4%). In BabyGRO, 20 of these genes (AGRN,BSG,CABLES1,EDN1,ELL2,FPR2,FUBP3,IMPDH2,MRPL2,MVP,PEX26,PPP1R13L,PRKAR1A,RAB3IL1,RHOF,SERBP1,SLC25A14,THAP9,ZMYND8,ZNF496) accurately predicted higher systolic blood pressure (AUC 0.971, error rate 3.6%) Source: Supplemental table 1 and Supplemental table 2 combined gene list.
36 genes: ACSM2A, AGRN, BSG, CABLES1, EDN1, ELL2, FAR2P1, FPR2, FUBP3, HMGN1, IL21, IMPDH2, LINC02903, MIGA1, MPPED1, MRPL2, MTUS1, MVP, MYL4, PCDH7, PEX26, PPP1R13L, PRKAR1A, RAB3IL1, RHOF, SERBP1, SIMC1, SLC25A14, TCAIM, THAP9, TOP1, TSHR, UBALD2, XAGE3, ZMYND8, ZNF496
